PMC8004373 F7
Homo sapiens, Enrichr library PFOCR Pathways 2023

Study: PMC8004373
Set type: genes read from a pathway figure of a published paper
Resource: https://pfocr.wikipathways.org/

Genes (9):
GNB4, CXCR1, GNE, PIK3CA, SPR, ACKR3, MAPK1, NPR2, CXCR2
